Organism: Drosophila melanogaster
Source: FlyBase phenotype annotations (phenotypic class, or the anatomical structure affected)

Genes whose perturbation gives this phenotype (97):
- AGO1 (Argonaute-1): AGO1<k08121> (germline clone) PMID:11318874
- alpha-Spec (alpha Spectrin): α-Spec<E2-26> PMID:10328928
- alphaTub67C (alpha-Tubulin at 67C): αTub67C<Tom-3a> (maternal effect) PMID:9490633
- arr (arrow): arr<4> PMID:8653793; arr<L1> PMID:8653793; arr<16-1> PMID:8653793; 1 more
- aux (auxilin): aux<I670K> (maternal effect) PMID:16682530
- barr (barren): barr<k14028> PMID:7789767; barr<k04805> PMID:7789767; barr<k13903> PMID:7789767; 2 more
- bcd (bicoid): bcd<+t8> PMID:9118810
- Calr (Calreticulin): Calr<S114307> PMID:9409832
- chn (charlatan): chn<ECJ1> PMID:15703278; chn<ECJ1>; chn<k04218> PMID:7789767; 1 more
- cnk (connector enhancer of ksr): cnk<unspecified> (germline clone) PMID:9927462
- CycE (Cyclin E): CycE<k05002a> PMID:7789767; CycE<k02514> PMID:7789767
- da (daughterless): da<KE383> PMID:7918099
- dalm2 (dalmatian-2): dalm2<1> PMID:9539434
- Delta (delta): Delta<S148504> PMID:9409832; Delta<S130403> PMID:9409832; Delta<S144011> PMID:9409832; 6 more
- disco (disconnected): disco<hs.PC> PMID:10525342
- Drp1 (Dynamin related protein 1): Drp1<D46> PMID:8001779
- ebi (ebi): ebi<unspecified> PMID:11032805
- exd (extradenticle): exd<1> PMID:9463350
- eya (eyes absent): eya<D1> PMID:9527880
- Fkbp59 (FK506-binding protein 59kD): Fkbp59<k00424> PMID:7789767
- fliI (flightless I): fliI<3> PMID:2499511; fliI<5> PMID:2499511
- foi (fear-of-intimacy): foi<B1-089> PMID:10328928
- gcm (glial cells missing): gcm<k08412> PMID:7789767
- glu (gluon): glu<k08819> PMID:7789767
- Hem (HEM-protein): Hem<unspecified> PMID:10328928
- hoip (hoi-polloi): hoip<k07104> PMID:7789767
- Hr3 (Hormone receptor 3): Hr3<R107G> PMID:9342356; Hr3<12-6> PMID:9342356; Hr3<91-9> PMID:9342356
- hth (homothorax): hth<64-1> PMID:9463350; hth<C1> PMID:11156989; hth<5E04> PMID:11156989
- if (inflated): if<B2> PMID:9742153; if<k27e> PMID:9742153
- Incenp (Inner centromere protein): Incenp<EC3747> PMID:16507586
- insc (inscuteable): insc<k07505> PMID:7789767; insc<k02608> PMID:7789767; insc<k12405> PMID:7789767; 1 more
- kub (kubel): kub<unspecified> PMID:10328928
- l(2)k05422a: l(2)k05422a<k05422a> PMID:7789767
- l(2)k06712 (lethal (2) k06712): l(2)k06712<k06712> PMID:7789767
- l(2)k08807 (lethal (2) k08807): l(2)k08807<k08807> PMID:7789767
- LanA (Laminin A): LanA<1>
- lola (longitudinals lacking): lola<k09901> PMID:7789767
- mbl (muscleblind): mbl<k07103> PMID:7789767
- melt (melted): melt<S144114> PMID:9409832
- mew (multiple edematous wings): mew<498> PMID:9742153; mew<M6> PMID:9742153
- misn (missensed): misn<S081603> PMID:9409832
- mmy (mummy): mmy<unspecified> PMID:10328928
- moch (mochtegern): moch<unspecified> PMID:10328928
- N (Notch): N<264-47> PMID:12049766; N<55e11> PMID:15123610
- neur (neuralized): neur<S097115a> PMID:9409832; neur<S129309> PMID:9409832
- nkd (naked cuticle): nkd<2> PMID:2570722
- numb (numb): numb<1> PMID:1537435; numb<k09918> PMID:7789767
- oaf (out at first): oaf<T3> PMID:8001779
- obx (obelix): obx<k08142> PMID:7789767
- oc (ocelliless): oc<hs.PR> (posterior) PMID:11466522
- pav (pavarotti): pav<S093413> PMID:9409832
- pbl (pebble): pbl<S008320> PMID:9409832; pbl<S054203a> PMID:9409832
- pel (perle): pel<unspecified> PMID:10328928
- pho (pleiohomeotic): pho<cv> (maternal effect) PMID:8313991
- phtm (phantom): phtm<unspecified> PMID:10328928
- pnt (pointed): pnt<unspecified> PMID:10328928
- pros (prospero): pros<14> PMID:8287801; pros<S8> PMID:11262236; pros<B149> PMID:11262236; 2 more
- ptc (patched): ptc<k02507> PMID:7789767
- puc (puckered): puc<S023803> PMID:9409832; puc<S135108> PMID:9409832; puc<S070806> PMID:9409832
- rack (on-the-rack): rack<k15001> PMID:7789767
- raw (raw): raw<k01021> PMID:7789767; raw<k03514> PMID:7789767; raw<2> PMID:10518507; 3 more
- rho (rhomboid): rho<5> PMID:2110920; rho<unspecified> PMID:10328928
- rib (ribbon): rib<1> PMID:9286684; rib<z1> PMID:9806782
- ripp (rippchen): ripp<unspecified> PMID:10328928
- roam (roaming): roam<1> PMID:9539434
- S (Star): S<k09530> PMID:7789767; S<k06921> PMID:7789767; S<unspecified> PMID:10328928; 1 more
- sad (shadow): sad<unspecified> PMID:10328928
- schmalspur (schmalspur): schmalspur<D1-038> PMID:10328928
- Scr (Sex combs reduced): Scr<unspecified> PMID:9521896
- scra (scraps): scra<k08255> PMID:7789767
- seq (sequoia): seq<22> (dorsal) PMID:10521399
- sgg (shaggy): sgg<10> (germline clone, maternal effect) PMID:2570722; sgg<M11> (germline clone, maternal effect) PMID:2570722; sgg<MA27> (germline clone, maternal effect) PMID:2570722
- shd (shade): shd<unspecified> PMID:10328928
- shg (shotgun): shg<g317> PMID:8598295
- shn (schnurri): shn<1> PMID:12117808; shn<k04412> PMID:7789767; shn<k00401> PMID:12117808; 1 more
- shot (short stop): shot<k03010> (dorsal) PMID:10521399
- sina (seven in absentia): sina<unspecified> PMID:11526076
- sktl (skittles): sktl<k07505> PMID:7789767; sktl<k02608> PMID:7789767; sktl<k07701> PMID:7789767; 1 more
- SmD3 (Small ribonucleoprotein particle protein SmD3): SmD3<lex47> PMID:8878684; SmD3<k09512> PMID:7789767; SmD3<k09512> PMID:8878684; 4 more
- sno (strawberry notch): sno<EF531> PMID:8287794
- sog (short gastrulation): sog<supersog1.hs> PMID:12117808
- spdo (sanpodo): spdo<C55> PMID:9550717
- spen (split ends): spen<poc361> (germline clone) PMID:10704397; spen<poc361> PMID:15596016; spen<poc231> PMID:15596016; 3 more
- spi (spitz): spi<unspecified> PMID:10328928
- spin (spinster): spin<k02511> PMID:7789767
- spo (spook): spo<unspecified> PMID:10328928
- sro (shroud): sro<unspecified> PMID:10328928
- stan (starry night): stan<E59> PMID:12074553
- stg (string): stg<S096705b> PMID:9409832
- thr (three rows): thr<k07805b> PMID:7789767
- trn (tartan): trn<28.4> PMID:8253267
- ttk (tramtrack): ttk<osn> PMID:7748559; ttk<unspecified> PMID:10328928
- Ubx (Ultrabithorax): Ubx<Ia.hs> (heat sensitive) PMID:2105847
- vkg (viking): veg<k03402> PMID:7789767; veg<k17010> PMID:7789767; veg<k07228> PMID:7789767; 1 more
- wg (wingless): wg<l-17> PMID:18606221
- yew (yew): yew<41> (dorsal) PMID:10521399; yew<21> (dorsal) PMID:10521399
- zld (zelda): zld<G0353> PMID:16525017

Further genes annotated to more specific terms (8):
sli, brk, robo1, vvl, TBPH, ham, amos, l(2)23Ab

Phenotype: presumptive embryonic/larval peripheral nervous system
The sum of all the structures in the embryo that will develop into the embryonic/larval peripheral nervous system.
Identifier: FBbt:00001134
Parent terms: is a presumptive embryonic/larval system; part of presumptive embryonic/larval nervous system
Child terms with annotated genes: peripheral nervous system precursor cluster (14)
